Set: nuclear envelope organization
Species: Homo sapiens
Database: Harmonizome dataset GO Biological Process Annotations 2025
Description: A process that is carried out at the cellular level which results in the assembly, arrangement of constituent parts, or disassembly of the nuclear envelope. (Gene Ontology, GO_0006998)
Link: http://amigo.geneontology.org/amigo/term/GO:0006998
Set type: biological process
Association: gene-biological process associations from curated gene annotations
Measurement: association by literature curation

Genes (20):
- CTDNEP1 (CTD nuclear envelope phosphatase 1)
- DES (desmin)
- DMPK (DM1 protein kinase)
- EMD (emerin)
- LEMD2 (LEM domain nuclear envelope protein 2)
- LMNA (lamin A/C)
- LMNB1 (lamin B1)
- LMNB2 (lamin B2)
- NEMP1 (nuclear envelope integral membrane protein 1)
- NUP155 (nucleoporin 155)
- NUP93 (nucleoporin 93)
- REEP3 (receptor accessory protein 3)
- REEP4 (receptor accessory protein 4)
- TMEM170A (transmembrane protein 170A)
- TMEM201 (transmembrane protein 201)
- TMEM43 (transmembrane protein 43)
- TOR1A (torsin family 1 member A)
- TOR1AIP1 (torsin 1A interacting protein 1)
- TOR1B (torsin family 1 member B)
- VPS4A (vacuolar protein sorting 4 homolog A)
